Organism: Homo sapiens
Source: Enrichr library DisGeNET
Set type: genes associated with a disease
Resource: https://www.disgenet.org

Genes (42):
EIF2B5, GNRHR, WDR11, DUSP6, GDF9, PROKR2, ANOS1, FGFR1, FGF17, LMNA, PPARG, GNRH1, DIAPH2, CD38, EIF2B1, CHD7, BMP15, DICER1, CAVIN1, KISS1R, BRD2, NR5A1, FOXL2, ERCC6, NOBOX,
KISS1, LHCGR, POLG, NSMF, FSHR, PAPSS2, FMR1, EIF2B3, EIF2B2, FGF8, LHB, EIF2B4, HS6ST1, TAC3, PROK2, SPRY4, TACR3

Set: Secondary physiologic amenorrhea
